IRF7 (Homo sapiens): relations recorded in MSigDB transcription factor motif sets

IRF7 controls expression of AAMP; ABHD16A; ABI3; ACSBG1; ADAR; AGPAT4; ALKBH6; AMY2A; ANGPTL4; APOBEC2; ARF6; ARMCX6; ARRDC3; ARTN; ATP5MC2; AZI2; BATF2; BCL6; BMP5; BNC2; BST2; CACNA1A; CACNA2D3; CALD1; CASP7.
IRF7 controls expression of CASZ1; CBX4; CCDC6; CCL3; CD40LG; CDYL; CELF4; CFL1P1; CHMP3; CHST8; CMTR1; COL11A2; COL12A1; COMMD10; CPT1A; CUL2; CXCL10; CXCL16; CXCR4; CYTH3; DAPP1; DDX17; DDX60; DICER1; DLEU1.
IRF7 controls expression of DLEU2; DLL4; DLX1; DLX4; DMD; DPCD; DTX3L; E2F3; ECEL1; EGFL6; EGR4; ELAVL2; ELK4; EN1; EPHA7; EPSTI1; ERBB2; ERG; ESR1; EVL; EXOC6; EYA1; FAM110D; FAM50A; FEV.
IRF7 controls expression of FHL3; FIBCD1; FLI1; FLRT2; FN1; FOS; FOXP2; GATA6; GDI1; GDNF; GJC1; GNA13; GNGT2; GPR162; GPX1; GRM3; GRM7; GSC; HHATL; HIVEP1; HMBOX1; HMGB3; HOXA10; HOXB3; HOXB8.
IRF7 controls expression of HOXC10; HOXD13; HS6ST2; HTR5A; IFIT2; IFNB1 [PMID 14729983, 31154625]; IL18BP; IL22RA1; IL27; IL4; INTS9; IRF2; ISG15 [PMID 31154625]; ITGB7; JPH4; KDM3A; KIF13A; KIRREL3; KIRREL3-AS3; KPNA3; KTN1; LAPTM4A; LDB2; LGALS3BP; LHX5.
IRF7 controls expression of LHX6; LHX9; LIF; LINC00173; LIX1; LOX; LRATD2; LRMDA; LRP6; LRRTM4; LSM6; LYPD6; LZIC; MAP2K5; MAP2K6; MAP3K8; METTL26; MOV10; MPL; MRPS18B; MSANTD2; MSX1; MXD3; NABP2; NFIX.
IRF7 controls expression of NMNAT1; NOG; NOS1; NOVA2; NPR3; NRP1; NSMCE2; NT5C3A; OASL; OPTN; OSM; PABPC4; PARP12; PARP8; PARP9; PCBP1; PCGF5; PDE1B; PDE4D; PDGFC; PHLPP1; PIK3CD; PITX2; PKN2; PKN3.
IRF7 controls expression of PLEK2; PLXNC1; PNKD; POLL; POPDC2; PPP1R10; PPP2R2A; PRDM13; PRDM16; PRG4; PSMA3; PSMB9; PSME1; PTMS; RAPGEF6; RAPH1; RASGEF1A; RBCK1; RBFOX1; RBL1; RDH10; RFX3; RFX4; RFX5; RIGI [PMID 31154625].
IRF7 controls expression of RPS6KB1; RUNX1T1; SALL3; SAT1; SCUBE3; SECISBP2L; SEPTIN9; SHFL; SIPA1L1; SLC12A7; SLC25A28; SLC4A10; SLITRK2; SOBP; SOX4; SOX5; SP110; SRPX2; SST; STX11; STX16; TAF5; TAP1; TAPBP; TASL.
IRF7 controls expression of TCF12; TCF15; TENT4B; TIA1; TLK2; TLX2; TMBIM4; TMEM115; TMEM229B; TNFSF15; TREX2; TRIM21; TRPM3; TUBD1; UBA7; UBR4; UPF2; USP2; VIT; WASHC4; XAF1; YTHDF2; ZBTB10; ZDHHC14; ZFP36L1.
IRF7 controls expression of ZHX2; ZMYND15; ZMYND8; ZNF362.